# negative regulation of zinc ion transmembrane transport (GO:0071583)

Organism: Mus musculus
Source: miEAA, GO Annotations indirect mature

microRNAs (16):
mmu-miR-1946a mmu-miR-1896 mmu-miR-1971 mmu-miR-5125 mmu-miR-1981-5p mmu-miR-5127 mmu-miR-292a-3p mmu-miR-467a-5p mmu-miR-3470b mmu-miR-105 mmu-miR-3110-5p mmu-miR-129-5p mmu-miR-3087-3p mmu-miR-150-5p mmu-miR-212-5p mmu-miR-290a-3p
